Organism: Rattus norvegicus
Source: miEAA, Cellular miRNAome Highly expressed mature

microRNAs (14):
- rno-miR-191a-5p
- rno-miR-22-3p
- rno-miR-92a-3p
- rno-miR-21-5p
- rno-miR-100-5p
- rno-let-7c-5p
- rno-miR-30a-5p
- rno-miR-10a-5p
- rno-miR-127-3p
- rno-let-7f-5p
- rno-miR-99b-5p
- rno-miR-125a-5p
- rno-miR-27a-3p
- rno-miR-143-3p

microRNA set: Highly expressed in Mesenchymal stem cell derived liver
